GO term: dTMP biosynthetic process
Species: Saccharomyces cerevisiae S288C
Database: Gene Ontology annotations
Description: The chemical reactions and pathways resulting in the formation of dTMP, deoxyribosylthymine monophosphate (2'-deoxyribosylthymine 5'-phosphate).
Identifier: GO:0006231
Synonyms: dTMP anabolism; dTMP biosynthesis; dTMP formation; dTMP synthesis
Parent terms: is a pyrimidine deoxyribonucleoside monophosphate biosynthetic process; is a pyrimidine deoxyribonucleotide biosynthetic process; is a dTMP metabolic process
Aspect: biological process
Evidence codes: IBA biological aspect of ancestor; IEA electronic annotation; IMP mutant phenotype

Genes annotated directly (2):
- CDC21 (thymidylate synthase): involved in, IMP PMID:334734; IMP PMID:794696; IEA; IBA
- DCD1 (deoxycytidine monophosphate deaminase): involved in, IMP PMID:6373725; IBA
